Disease: Senior-Loken syndrome 4
Species: Xenopus laevis
Database: Alliance of Genome Resources disease annotations
Description: A Senior-Loken syndrome characterized by the association of the cystic renal disorder nephronophthisis with early-onset retinitis pigmentosa and that has material basis in homozygous mutation in the NPHP4 gene on chromosome 1p36.
Identifier: DOID:0061278
Synonyms: SLSN4
Parent terms: is a Senior-Loken syndrome; is a retinitis pigmentosa
Evidence codes: IEA electronic annotation

Associated genes (1):
- nphp4.2.L (nephronophthisis 4, gene 2 L homeolog): implicated via orthology, IEA based on NPHP4 (Hsa)
